Organism: Xenopus tropicalis
Source: Alliance of Genome Resources disease annotations
Evidence codes: IEA electronic annotation

Associated genes (2):
- ercc6 (excision repair cross-complementation group 6): implicated via orthology, IEA based on ERCC6 (Hsa)
- ercc4 (excision repair cross-complementation group 4): implicated via orthology, IEA based on ERCC4 (Hsa)

Disease: polyneuropathy due to drug
Identifier: DOID:14184
Parent terms: is a inflammatory and toxic neuropathy
